Organism: Homo sapiens
Source: Harmonizome dataset COMPARTMENTS Text-mining Protein Localization Evidence Scores
Set type: cellular component
Association: protein-cellular component associations from automated text-mining of biomedical literature
Measurement: association by text-mining

Genes (40):
CSTF3, CSTF2, CPSF3, CPSF1, CSTF1, CPSF2, SYMPK, CSTF2T, WDR33, CPSF6, BARD1, DSE, INTS6, DDX1, FGG, SRSF3, FIP1L1, PCF11, PARN, LSM11, BRAP, GTF2B, CPSF4, NCBP2, PTBP1,
CNBP, MBNL1, CDC73, FGB, RNASE2, ERAP1, FGA, CDK8, SLBP, U2AF2, CPEB1, MMP10, ADSL, HAMP, HSF1

Set: mrna cleavage stimulating factor complex
A protein complex required for mRNA cleavage but not for poly(A) addition. (Gene Ontology, GO_0005848)
